DNA biosynthetic process
Pseudomonas aeruginosa PAO1, Gene Ontology annotations

The biosynthetic process resulting in the formation of DNA.

Identifier: GO:0071897
Synonyms: DNA anabolism; DNA biosynthesis; DNA formation; DNA synthesis
Parent terms: is a DNA metabolic process; is a nucleic acid biosynthetic process
Child terms with annotated genes: DNA synthesis involved in DNA repair (3); RNA-templated DNA biosynthetic process (1); DNA synthesis involved in DNA replication (2)
Aspect: biological process
Evidence codes: IDA direct assay; IEA electronic annotation

Genes annotated directly (1):
- PA2138 (multifunctional non-homologous end joining protein LigD): involved in, IDA PMID:15520014

Genes annotated directly: involved in, IEA (10):
- dnaE (DNA polymerase III subunit alpha)
- dnaN (DNA polymerase III subunit beta)
- dnaQ (DNA polymerase III subunit epsilon)
- dnaX (DNA polymerase III subunits gamma/tau)
- holA (DNA polymerase III subunit delta)
- holB (DNA polymerase III subunit delta')
- holC (DNA polymerase III subunit chi)
- PA0669 (error-prone DNA polymerase)
- polA (DNA polymerase I)
- polB (DNA polymerase II)

Further genes annotated to more specific terms (6):
- dinB (DNA polymerase IV)
- PA0591 (protein ApaG)
- PA0715 (hypothetical protein)
- PA0787 (hypothetical protein)
- PA2613 (recombination factor protein RarA)
- recF (DNA replication and repair protein RecF)
